Organism: Mus musculus (genes given as human orthologs)
Source: Harmonizome dataset MPO Gene-Phenotype Associations
Set type: phenotype
Association: gene-phenotype associations from phenotyping studies of knockout mice
Measurement: association by various assays depending on phenotype

Genes (15):
- AGAP2 (ArfGAP with GTPase domain, ankyrin repeat and PH domain 2)
- BRCA1 (BRCA1 DNA repair associated)
- CDH3 (cadherin 3)
- CHUK (component of inhibitor of nuclear factor kappa B kinase complex)
- CSF1 (colony stimulating factor 1)
- ERBB3 (erb-b2 receptor tyrosine kinase 3)
- ESR2 (estrogen receptor 2)
- FOXB1 (forkhead box B1)
- GJA1 (gap junction protein alpha 1)
- GPAT4 (glycerol-3-phosphate acyltransferase 4)
- LBH (LBH regulator of Wnt signaling pathway)
- LIF (LIF interleukin 6 family cytokine)
- PGR (progesterone receptor)
- PTPRF (protein tyrosine phosphatase receptor type F)
- ZNF613 (zinc finger protein 613)

Gene set: abnormal mammary gland lobule morphology
any structural anomaly of a group of alveoli and the intralobular portion of the terminal duct of the mammary gland (Mammalian Phenotype Ontology, MP_0009505)
Link: http://www.informatics.jax.org/searches/Phat.cgi?id=MP:0009505
